Organism: Homo sapiens
Source: ChEA3 tissue library, breast
Content: genes co-expressed with the factor in samples of this tissue

Co-expressed genes (300):
EEF1B2P8, RP11-53M11.5, HOXA11, HMGA2, GPC3, MGAT3, CRB2, DAPK1, AKAP8P1, FZD5, LEFTY1, RP11-366M4.14, SEMA3D, ANKRD26P3, MYH10, HOXA13, EFCAB8, FAM90A7, RP11-32P22.1, ITM2C, SOX17, NCAPD2P1, CCDC102A, RP11-324J13.1, PCDH8P1,
RP11-158D2.1, RP1-281E18.1, FAM90A21P, IL2RG, WBP11P1, IGLV7-35, RPS21P8, RP11-776A13.4, FUT7, GU182357.6, IGKV2D-23, AC009237.5, KRTAP2-5P, RP11-468N14.5, RP11-266I3.8, REXO1L4P, CTD-2302A16.2, RP11-399L7.3, CPLX3, CHEK2P5, SETD6P1, RP5-945F2.1, RP11-1053O12.1, MED28P5, RPP40P1,
TUBB4BP4, RP11-502M1.1, RP11-170L3.5, PYDC2, YR211F11.2, NPS, RPS5P7, RPS27P12, SH2B1, RP11-361A21.3, TMEM100, RP11-388G3.1, OR4A5, GLULP3, CCNYL3, MAP1LC3P, OR51M1, RP4-633H17.2, RP1-241P17.7, OR9S24P, POTEA, RP11-72M10.7, IGHV1-12, KCNT1, PABPC1P12,
RD3, RP11-1217F2.19, MESTP2, B3GNT2P1, GPR156, IGHV1OR16-3, MKNK2P1, RP11-210H10__A.1, MSX1, IGKV2-23, IGKV1D-22, SPA17P1, ARSL, KB-288A10.17, SMARCE1P4, CTSLP1, RP11-96J19.1, CXorf65, AC152010.1, AC007312.3, RP11-956A19.1, RP11-216P16.7, CDH22, OR12D3, KIR2DS5,
GFRA2, ENPP7P14, OR3D1P, CTD-2553L13.7, CFL1P2, PABPC1P13, KRTAP13-4, RPS26P35, OR51G1, RP11-472G23.3, RPL36AP35, RP11-113C12.2, RP11-635O16.1, AL590762.11, BOD1L2, RP11-738O11.13, OSBPL9P1, AC006987.5, RNF5P1, TAAR9, CYP46A4P, RP11-466F5.4, RP11-293G6__B.8, RPL7L1P12, RP11-56P9.5,
RP4-591B8.3, HSPE1P19, CCDC28A-AS1, RP11-1007J8.1, RP11-79C23.1, EFHB, HMGN2P39, CTD-2272G21.2, RP11-365H23.1, ARL2BPP6, HOXA10-HOXA9, ANKRD36B, SEMA6D, BNIP3P36, RP11-644F5.12, RPSAP10, RP11-1217F2.22, RP11-107C10.1, MEMO1P4, RP11-94P14.1, OR8U3, RP11-15E1.6, GM2AP1, AC090774.2, HOXA10,
DEFB113, DRD5P2, OR5AM1P, HMGB3P14, RPA2P3, ZNF45, AP000351.3, RP11-496I2.4, RP11-754I20.1, OR5M5P, METTL15P3, RP11-707M1.7, TFPT, GPRASP3P1, CELA2B, GUCA2B, SFTPC, RP11-197O8.1, RP11-735A19.3, CNN2P3, IGKV1-22, SLC25A6, TEX36, ALOX12P2, RP5-1050K3.3,
OR4K6P, MTND5P6, EGLN2, RP11-30P6.1, EIF2S2P2, RP11-81A1.8, NKX6-2, RP11-392A14.9, AC004754.3, PDLIM1P2, RP4-785G19.2, RPL35AP21, AL590763.16, GLIS3, TNNC1, RP11-152F13.10, RP11-468N14.1, TRIM71, AC128677.3, LRIT1, SPTLC1P4, AC004987.9, IMPDH1P6, RP11-548K12.10, RP11-626K17.5,
UBL4B, EGLN3P1, KRT18P64, CNN2P2, HS3ST5, MARCHF3, RP11-1109M24.12, MTND4P4, RP11-157L3.11, TRPC6, MTCO3P10, COLEC11, YBX2P1, MTND4LP7, SLC10A6, RP11-44F14.4, TYRO3P, CHST9, RP11-511I11.2, XTBD1P1, NUAK1, TRGVB, BRD7P4, KIR2DS1, RP11-310H4.6,
DTX2P1, QRICH2, CFAP77, RPS4XP12, RP11-39H3.1, AC125634.1, AC002366.3, RPL7L1P9, RGSL1, CA8, RNF126P1, RP11-5P18.10, RP4-777G9.1, AC006987.6, AC002429.5, TMEM178A, LINC00328-2P, TRAPPC2B, PDLIM1P3, SMARCE1P3, NPIPB1P, OSTCP5, ID4, BORCS8P1, OR7E62P,
IFNA21, PCARE, RP11-493E3.1, AP1S2P1, CDX4, RP11-466F5.3, OR2T11, LHCGR, MTNR1A, RP11-989E6.11, CASQ1, SYN1, PREX2, AC004022.8, DAB1, WDR75, RP11-501C14.7, NR4A3, TBC1D3D, SPMIP7, GTF2IP12, PABPC1P8, TRPV3, SLC52A1, RP11-479A21.1,
KISS1R, MTCYBP29, RP11-1217F2.21, OXER1, TSPYL6, STX18, HAVCR1, GOLGA2P3Y, CFL1P3, MT1HL1, FOXO4, AC007326.9, ADAM21P1, PAX2, TRMT112P3, FAM151B, MTATP6P19, CEACAM22P, RP11-823P9.3, PIK3C2B, TCEAL7, SYT7, ZP3RP, KLF2P2, FAM90A10

Transcription factor: NKX6-3 (NK6 homeobox 3)
